# Nfat5 (nuclear factor of activated T cells 5)

Organism: Mus musculus
Source: ChIP-Atlas target genes
Method: ChIP-seq peaks within 1 kb of the transcription start site, averaged over public experiments; at most 1,000 genes are listed

Genes ranked by mean peak score (66):
Oasl1, Asmt, Sspn, Rps29, Mrpl45, Cdk12, Qrich1, Rbm39, Zmynd8, Styxl1, Mdh2, Denr, Wdr77, Ube2d3, Atp5pb, Rraga, Eif4a3, Rpp38, Hspa4, Slc38a2, Zbtb40, Crebzf, Akap11, Vmn2r4, Stxbp4,
Slc6a6, Rps7, Cox11, Wdr27, 1600012H06Rik, Scamp5, Slc25a4, Rps28, Ndufa7, Psmd5, Atp1b3, Map3k7, Tas2r134, Lamp1, Eif5, Gm12500, Ampd2, Sec23ip, Micos10, Uhrf2, Naa35, Ireb2, Atf2, Supt5, Fam76a,
Slc6a12, Slc39a9, Erh, Mob1a, Plscr4, Slc15a4, Spdl1, Rpl7a, Med22, Naa38, Cyb5d1, Polr2b, Noa1, Akr1b1, Sctr, Ddit4
